Gene set: dense core granule exocytosis (GO:1990504)
Species: Caenorhabditis elegans
Database: WormEnrichr library GO Biological Process GeneRIF Predicted zscore
Set type: genes predicted for the term from their co-expression with genes already linked to it

Genes (200):
gnrr-4, snt-3, unc-41, dop-2, tpa-1, DH11.5, F54G2.1, camt-1, daf-37, K05F1.6, dmsr-1, unc-77, nlp-14, arcp-1, cpna-5, unc-7, gfrl-1, F21D12.3, rhgf-1, slo-2, cab-1, kin-2, cmk-1, H01G02.3, klp-4,
xbx-5, npr-7, T07F12.4, Y54G2A.26, glc-3, daf-5, rgs-6, atln-2, cha-1, cest-19, unc-18, kcc-2, gbb-1, plc-1, kin-1, arrd-17, dgk-3, tba-5, madd-4, kcnl-2, cpx-2, rab-3, olrn-1, ZK265.7, unc-2,
tbc-8, F19C6.3, tax-6, hda-4, mgl-3, cccp-1, gpb-1, C26D10.6, sipa-1, hif-1, ssr-2, unc-10, dgk-1, unc-104, grk-2, cla-1, ncx-4, mig-39, F28E10.1, tmc-1, cal-4, unc-58, lec-3, cah-6, syd-1,
ccb-1, amt-3, dgk-5, ptp-3, nep-11, gpa-3, F10E7.9, glb-24, zig-5, nhr-1, npr-3, mpz-1, H10E21.5, ndrr-2, ncs-2, nlp-13, lgc-39, unc-64, dmsr-8, cdka-1, jph-1, nep-26, lgc-56, ZC581.9, egl-8,
frm-8, unc-13, twk-17, unc-14, seb-3, trp-2, dyn-1, npr-2, lin-14, acy-2, sue-1, aat-5, ckr-2, gpa-7, rbf-1, pll-1, gar-2, gar-1, pde-3, zfh-2, glb-25, nca-2, pdfr-1, qui-1, kcnl-1,
lgc-46, egl-10, nrsn-1, srsy-2, bug-1, VM106R.1, egl-2, nep-21, frm-3, unc-73, ubc-17, mgl-2, prhg-1, aex-3, sta-1, unc-36, gpcp-1, ilcr-1, F20D6.8, nhr-157, unc-80, sul-2, eat-4, gbb-2, F20A1.4,
rpy-1, K09E9.4, ida-1, nssp-70, nhr-6, tbc-16, lim-9, fmil-1, unc-9, egl-21, nlp-8, jip-1, abts-3, twk-2, C29H12.6, F32B5.7, ptl-1, rimb-1, inx-1, cfi-1, trk-1, W05H12.1, T12A7.2, unc-79, lev-10,
kvs-3, tyra-3, slo-1, T28D6.5, unc-53, pkc-1, unc-103, dop-1, dop-5, F54C9.7, sad-1, pde-4, jnk-1, max-1, nrx-1, mfsd-6, pghm-1, pitp-1, unc-1, clh-2, marc-5, pde-1, C03H5.6, egl-19, clip-1
